retinitis pigmentosa 98
Xenopus laevis, Alliance of Genome Resources disease annotations

A retinitis pigmentosa characterized by onset of night blindness in early childhood, with gradual loss of peripheral vision and later of central vision that has material basis in homozygous or compound heterozygous mutation in the TMEM216 gene on chromosome 11q12.

Identifier: DOID:0061109
Synonyms: RP98
Parent terms: is a autosomal recessive disease; is a retinitis pigmentosa
Evidence codes: IEA electronic annotation

Associated genes (1):
- tmem216.L (transmembrane protein 216 L homeolog): implicated via orthology, IEA based on TMEM216 (Hsa)
